# Stromal cell, Intervertebral disc

Organism: Homo sapiens
Source: CellMarker 2.0
Tissue: Intervertebral disc
Condition: normal

Marker genes (4):
- COL1A1 (collagen type I alpha 1 chain): experiment (PMID 34400611)
- FOXC2 (forkhead box C2): experiment (PMID 34400611)
- GJA1 (gap junction protein alpha 1): experiment (PMID 34400611)
- HES4 (hes family bHLH transcription factor 4): experiment (PMID 34400611)

Cell Ontology: CL:0000499
Papers: Spatially defined single-cell transcriptional profiling characterizes diverse chondrocyte subtypes and nucleus pulposus progenitors in human intervertebral discs. Bone research 2021 (PMID 34400611)
